# ICD10:E805

Organism: Homo sapiens
Source: DISEASES (Jensen lab), knowledge channel; confidence from 1 to 5

Genes annotated directly (1):
- UGT1A1 (UDP glucuronosyltransferase family 1 member A1): confidence 5, MedlinePlus
